Organism: Mus musculus
Source: Gene Ontology annotations
Aspect: biological process
Evidence codes: ISO sequence orthology

Genes annotated directly (1):
- Csf1r (colony stimulating factor 1 receptor): involved in, ISO

GO term: negative regulation of platelet formation
Any process that stops, prevents or reduces the frequency, rate or extent of platelet formation.
Identifier: GO:1905220
Synonyms: down regulation of platelet extrusion; down regulation of platelet formation; down-regulation of platelet extrusion; down-regulation of platelet formation; downregulation of platelet extrusion; downregulation of platelet formation
Parent terms: is a negative regulation of myeloid cell differentiation; is a regulation of platelet formation
Regulates: negatively regulates platelet formation
